Organism: Aspergillus nidulans FGSC A4
Source: Gene Ontology annotations
Aspect: molecular function
Evidence codes: IEA electronic annotation

Genes annotated directly: enables, IEA (21):
- ANIA_05398 (intradiol ring-cleavage dioxygenase)
- ANIA_04203 (intradiol ring-cleavage dioxygenase)
- ANIA_04081 (putative cysteine dioxygenase Cdo1)
- ANIA_02509 (indoleamine 2,3-dioxygenase)
- ANIA_07062 (carotenoid oxygenase family protein)
- ANIA_08998 (intradiol ring-cleavage dioxygenase)
- ANIA_05328 (intradiol ring-cleavage dioxygenase)
- ANIA_07946 (uncharacterized protein)
- ANIA_01858 (indoleamine 2,3-dioxygenase)
- ANIA_08764 (DODA-type extradiol aromatic ring-opening family dioxygenase)
- ANIA_07161 (intradiol ring-cleavage dioxygenase)
- ANIA_08566 (putative catechol dioxygenase)
- ANIA_01643 (carotenoid oxygenase family protein)
- ANIA_00764 (intradiol ring-cleavage dioxygenase)
- ANIA_04532 (intradiol ring-cleavage dioxygenase)
- ANIA_09108 (indoleamine 2,3-dioxygenase family protein)
- ANIA_09268 (intradiol ring-cleavage dioxygenase)
- ANIA_01704 (carotenoid oxygenase family protein)
- ANIA_01301 (intradiol ring-cleavage dioxygenase)
- ANIA_06746 (DODA-type extradiol aromatic ring-opening family dioxygenase)
- ANIA_09363 (intradiol ring-cleavage dioxygenase)

Further genes annotated to more specific terms (9):
- adi1
- ANIA_00477 (uncharacterized protein)
- ANIA_01826 (MBL fold metallo-hydrolase)
- ANIA_01899 (protein hpdA)
- ANIA_04012 (uncharacterized protein)
- ANIA_06390 (putative homogentisate 1,2-dioxygenase)
- BNA1
- hmgA (homogentisate 1,2-dioxygenase hmgA)
- ppoA

GO term: oxidoreductase activity, acting on single donors with incorporation of molecular oxygen, incorporation of two atoms of oxygen
Catalysis of an oxidation-reduction (redox) reaction in which hydrogen or electrons are transferred from one donor, and two oxygen atoms is incorporated into a donor.
Identifier: GO:0016702
Parent terms: is a oxidoreductase activity, acting on single donors with incorporation of molecular oxygen; is a dioxygenase activity
Child terms with annotated genes: 3-hydroxyanthranilate 3,4-dioxygenase activity (1); 4-hydroxyphenylpyruvate dioxygenase activity (1); homogentisate 1,2-dioxygenase activity (4); acireductone dioxygenase (Ni2+-requiring) activity (1); acireductone dioxygenase [iron(II)-requiring] activity (1); carotenoid dioxygenase activity (3); cysteine dioxygenase activity (1); catechol 1,2-dioxygenase activity (5); protocatechuate 3,4-dioxygenase activity (1); indoleamine 2,3-dioxygenase activity (2); sulfur dioxygenase activity (1); linoleate 8R-lipoxygenase activity (1)
